Organism: Candida dubliniensis CD36
Source: Gene Ontology annotations
Aspect: biological process
Evidence codes: IEA electronic annotation

Genes annotated directly: acts upstream of or within, IEA (4):
CD36_84700 CD36_84980 RAD18 SGS1

Further genes annotated to more specific terms (3):
POL30, RAD32, REV3

GO term: DNA damage tolerance
A process that promotes the bypass of single-stranded DNA lesions encountered by DNA polymerases during DNA replication, thereby preventing replication fork stalling and allowing completion of DNA replication without removing the damage.
Identifier: GO:0006301
Synonyms: postreplication DNA repair; postreplication repair
Parent terms: is a DNA metabolic process; is a DNA damage response; part of DNA replication
Child terms with annotated genes: translesion synthesis (3)
